# 25-hydroxycholesterol 7-alpha-hydroxylase activity

Organism: Bos taurus
Source: Gene Ontology annotations
Aspect: molecular function
Evidence codes: IEA electronic annotation

Catalysis of the reactions: 25-hydroxycholesterol + O2 + reduced [NADPH--hemoprotein reductase] = 7alpha,25-dihydroxycholesterol + H+ + H2O + oxidized [NADPH--hemoprotein reductase]. Also converts (25R)-cholest-5-ene-3beta,26-diol to (25R)-cholest-5-en-3beta,7alpha,26-triol.

Genes annotated directly (1):
- CYP7B1 (cytochrome P450 family 7 subfamily B member 1): enables, IEA

Identifier: GO:0033783
Parent terms: is a steroid 7-alpha-hydroxylase activity; is a oxidoreductase activity, acting on paired donors, with incorporation or reduction of molecular oxygen, reduced flavin or flavoprotein as one donor, and incorporation of one atom of oxygen
